Spleen Male 70-79
Homo sapiens, Enrichr library GTEx Tissues V8 2023

Set type: genes expressed above or below average in a tissue or tissue sample
Resource: https://gtexportal.org/home/

Up-regulated or higher (100):
- ACKR5 (atypical chemokine receptor 5)
- ADM5 (adrenomedullin 5 (putative))
- AIF1 (allograft inflammatory factor 1)
- ANKDD1A (ankyrin repeat and death domain containing 1A)
- BTN3A1 (butyrophilin subfamily 3 member A1)
- BTN3A2 (butyrophilin subfamily 3 member A2)
- C1QA (complement C1q A chain)
- C1QB (complement C1q B chain)
- C8orf58 (chromosome 8 open reading frame 58)
- CABP4 (calcium binding protein 4)
- CARD9 (caspase recruitment domain family member 9)
- CCL14 (C-C motif chemokine ligand 14)
- CCM2L (CCM2 like scaffold protein)
- CD5L (CD5 molecule like)
- CD72 (CD72 molecule)
- CDCP2 (CUB domain containing protein 2)
- CETP (cholesteryl ester transfer protein)
- CNKSR3 (CNKSR family member 3)
- CPLX3 (complexin 3)
- CRIPTO (cripto, EGF-CFC family member)
- CSAG2 (CSAG family member 2)
- CSF1R (colony stimulating factor 1 receptor)
- CXCL1 (C-X-C motif chemokine ligand 1)
- CXCL13 (C-X-C motif chemokine ligand 13)
- CXCL6 (C-X-C motif chemokine ligand 6)
- DNASE1L3 (deoxyribonuclease 1L3)
- EMID1 (EMI domain containing 1)
- EXOC3L1 (exocyst complex component 3 like 1)
- FAM153A (family with sequence similarity 153 member A)
- FAM43A (family with sequence similarity 43 member A)
- FAM9C (family with sequence similarity 9 member C)
- FCGR3A (Fc gamma receptor IIIa)
- FCRL3 (Fc receptor like 3)
- FES (FES proto-oncogene, tyrosine kinase)
- FHOD1 (formin homology 2 domain containing 1)
- FLI1 (Fli-1 proto-oncogene, ETS transcription factor)
- GDPD2 (glycerophosphodiester phosphodiesterase domain containing 2)
- GDPD5 (glycerophosphodiester phosphodiesterase domain containing 5)
- GIPC2 (GIPC PDZ domain containing family member 2)
- GSDMD (gasdermin D)
- HLA-F (major histocompatibility complex, class I, F)
- HMOX1 (heme oxygenase 1)
- HOMER3 (homer scaffold protein 3)
- HYAL1 (hyaluronidase 1)
- HYAL2 (hyaluronidase 2)
- IL18BP (interleukin 18 binding protein)
- IL2RA (interleukin 2 receptor subunit alpha)
- INSR (insulin receptor)
- ITGAD (integrin subunit alpha D)
- KAZALD1 (Kazal type serine peptidase inhibitor domain 1)
- KAZN (kazrin, periplakin interacting protein)
- LILRB1 (leukocyte immunoglobulin like receptor B1)
- LILRB5 (leukocyte immunoglobulin like receptor B5)
- LPCAT1 (lysophosphatidylcholine acyltransferase 1)
- LRTM1 (leucine rich repeat transmembrane protein 1)
- MS4A7 (membrane spanning 4-domains A7)
- NOS3 (nitric oxide synthase 3)
- NPY1R (neuropeptide Y receptor Y1)
- NR5A1 (nuclear receptor subfamily 5 group A member 1)
- NTN4 (netrin 4)
- OR2AJ1 (olfactory receptor family 2 subfamily AJ member 1)
- OR52N4 (olfactory receptor family 52 subfamily N member 4)
- OR5AK2 (olfactory receptor family 5 subfamily AK member 2)
- OR9G4 (olfactory receptor family 9 subfamily G member 4)
- P2RX5 (purinergic receptor P2X 5)
- P2RY6 (pyrimidinergic receptor P2Y6)
- P3H2 (prolyl 3-hydroxylase 2)
- PCDH17 (protocadherin 17)
- PCSK6 (proprotein convertase subtilisin/kexin type 6)
- PDE2A (phosphodiesterase 2A)
- PDE6G (phosphodiesterase 6G)
- PDLIM2 (PDZ and LIM domain 2)
- PEAK1 (pseudopodium enriched atypical kinase 1)
- PITPNM3 (PITPNM family member 3)
- PLEKHG1 (pleckstrin homology and RhoGEF domain containing G1)
- PPM1N (protein phosphatase, Mg2+/Mn2+ dependent 1N (putative))
- PRR5 (proline rich 5)
- PRR5L (proline rich 5 like)
- PSTPIP2 (proline-serine-threonine phosphatase interacting protein 2)
- PTGER1 (prostaglandin E receptor 1)
- RENBP (renin binding protein)
- RNASE13 (ribonuclease A family member 13 (inactive))
- ROBO4 (roundabout guidance receptor 4)
- RUMY1 (regulator of UNG2 and MKLN1 interacting yippee protein 1)
- SCN11A (sodium voltage-gated channel alpha subunit 11)
- SEMA3D (semaphorin 3D)
- SIGLEC12 (sialic acid binding Ig like lectin 12)
- SLC9A5 (solute carrier family 9 member A5)
- SPIC (Spi-C transcription factor)
- STAB1 (stabilin 1)
- STAB2 (stabilin 2)
- TLX1 (T cell leukemia homeobox 1)
- TMC8 (transmembrane channel like 8)
- TMEM26 (transmembrane protein 26)
- TNFAIP1 (TNF alpha induced protein 1)
- TNFRSF4 (TNF receptor superfamily member 4)
- TNFRSF6B (TNF receptor superfamily member 6b)
- TRAPPC3L (trafficking protein particle complex subunit 3L)
- VCAM1 (vascular cell adhesion molecule 1)
- ZNF160 (zinc finger protein 160)
